Organism: Homo sapiens
Source: Probes & Drugs

Targets (13):
- TP53 (tumor protein p53): biochemical pActivity 4.65
- CYP1A2 (cytochrome P450 family 1 subfamily A member 2): biochemical pActivity 5.1
- KMT2A (lysine methyltransferase 2A): biochemical pActivity 4.4
- CYP2D6 (cytochrome P450 family 2 subfamily D member 6 (gene/pseudogene)): biochemical pActivity 5.4
- TSHR (thyroid stimulating hormone receptor): biochemical pActivity 5.1
- CHRM1 (cholinergic receptor muscarinic 1): biochemical pActivity 5.52
- MEN1 (menin 1): biochemical pActivity 4.4
- FBXO3 (F-box protein 3): biochemical pActivity 4.85
- KDM4E (lysine demethylase 4E): biochemical pActivity 4.9
- CYP2C9 (cytochrome P450 family 2 subfamily C member 9): biochemical pActivity 4.8
- CYP3A4 (cytochrome P450 family 3 subfamily A member 4): biochemical pActivity 4.9
- LMNA (lamin A/C): biochemical pActivity 4.85
- CYP2C19 (cytochrome P450 family 2 subfamily C member 19): biochemical pActivity 4.8

Compound: PD070945
